Organism: Homo sapiens
Source: Harmonizome dataset GO Biological Process Annotations
Set type: biological process
Association: gene-biological process associations from curated gene annotations
Measurement: association by literature curation

Genes (27):
- TWIST1 (twist family bHLH transcription factor 1)
- PML (PML nuclear body scaffold)
- CHEK1 (checkpoint kinase 1)
- DEK (DEK proto-oncogene)
- PPP4R2 (protein phosphatase 4 regulatory subunit 2)
- TRIP12 (thyroid hormone receptor interactor 12)
- RAD51 (RAD51 recombinase)
- SETMAR (SET and mariner transposase domain methyltransferase)
- NUDT16 (nudix hydrolase 16)
- TERF2IP (TERF2 interacting protein)
- RAD51AP1 (RAD51 associated protein 1)
- PPP4C (protein phosphatase 4 catalytic subunit)
- HMGA2 (high mobility group AT-hook 2)
- OTUB1 (OTU deubiquitinase, ubiquitin aldehyde binding 1)
- RPA2 (replication protein A2)
- PARPBP (PARP1 binding protein)
- FOXM1 (forkhead box M1)
- RNF169 (ring finger protein 169)
- FIGNL1 (fidgetin like 1)
- SPIDR (scaffold protein involved in DNA repair)
- TEX15 (testis expressed 15, meiosis and synapsis associated)
- RTEL1 (regulator of telomere elongation helicase 1)
- SIRT6 (sirtuin 6)
- NSD2 (nuclear receptor binding SET domain protein 2)
- POLQ (DNA polymerase theta)
- FIGN (fidgetin, microtubule severing factor)
- UBR5 (ubiquitin protein ligase E3 component n-recognin 5)

Gene list: regulation of double-strand break repair
Any process that modulates the frequency, rate or extent of double-strand break repair. (Gene Ontology, GO_2000779)
Link: http://amigo.geneontology.org/amigo/term/GO:2000779
